male ray morphology variant
Caenorhabditis elegans, WormBase phenotype annotations

Animals exhibit variations in the structure or organization of any of the finger-like sensory sensilla that project from the tail and embed in the male fan compared to control animals. In C. elegans, nine bilateral rays project from the tail in a radial pattern with a smooth and slightly tapered appearance. Although one neuronal member of each ray sensillum is exposed to the outside, male rays rarely take up dye.

Identifier: WBPhenotype:0000505
Parent terms: is a sensillum morphology variant; is a male nervous system morphology variant
Child terms with annotated genes: ray tips swollen (5); rays fused (34); rays displaced (26); rays missing (41)

Genes whose perturbation gives this phenotype (34):
- adt-1 (A disintegrin and metalloproteinase with thrombospondin motifs adt-1;Peptidase M12B domain-containing protein): (allele) WBPaper00005189
- che-11 (WD_REPEATS_REGION domain-containing protein): (allele) WBPaper00000932
- che-13 (Intraflagellar transport protein che-13): (allele) WBPaper00000932
- che-14 (SSD domain-containing protein): (allele) WBPaper00000932
- che-2 (WD_REPEATS_REGION domain-containing protein): (allele) WBPaper00000932
- che-3 (Cytoplasmic dynein 2 heavy chain 1): (allele) WBPaper00000932
- col-34 (Cuticle collagen 34): (allele) WBPaper00001328
- daf-10 (Intraflagellar transport protein 122 homolog): (allele) WBPaper00000932
- daf-19 (RFX-like transcription factor daf-19): (allele) WBPaper00002149
- dbl-1 (Protein dbl-1): (allele) WBPaper00003401
- dpy-11 (Thioredoxin-related transmembrane protein 1): (allele) WBPaper00001328; (allele) WBPaper00005177; (RNAi) WBPaper00005177
- dpy-18 (Prolyl 4-hydroxylase subunit alpha-1): (allele) WBPaper00001328
- dpy-22 (Mediator of RNA polymerase II transcription subunit 12): (RNAi) WBPaper00004312
- egl-27 (Egg-laying defective protein 27;GATA-type domain-containing protein): (allele) WB:WBVar00089296
- hmg-1.2 (High mobility group protein 1.2): (allele) WBPaper00003453
- icd-1 (Transcription factor BTF3 homolog): (RNAi) WBPaper00006037
- kal-1 (WAP-type 'four-disulfide core): (RNAi) WBPaper00005138
- lam-1 (Laminin subunit beta-1): (allele) WB:WBVar00241583
- let-23 (Receptor tyrosine-protein kinase let-23;receptor protein-tyrosine kinase): (allele) WBPaper00002375
- lin-32 (Protein lin-32): (allele) WB:WBVar00144400
- mab-20 (Semaphorin-2A): (allele) WB:WBVar00000566; (allele) WB:WBVar00000587
- mab-7 (Protein male abnormal 7): (RNAi) WBPaper00031131
- ned-8 (Ubiquitin-like protein NEDD8): (RNAi) WBPaper00004363
- osm-1 (Intraflagellar transport protein osm-1): (allele) WBPaper00000932
- osm-5 (Intraflagellar transport protein 88 homolog): (allele) WBPaper00000932
- osm-6 (Intraflagellar transport protein 52 C-terminal domain-containing protein): (allele) WBPaper00000932
- ram-1: (allele) WBPaper00001328
- ram-2 (Nematode cuticle collagen N-terminal domain-containing protein): (allele) WBPaper00001328
- ram-5 (ZP domain-containing protein): (allele) WBPaper00001328
- sma-2 (Dwarfin sma-2;MH2 domain-containing protein): (allele) WB:WBVar00143257
- sma-3 (Dwarfin sma-3): (allele) WB:WBVar00143246
- sqt-1 (Cuticle collagen sqt-1): (allele) WBPaper00001328
- ten-1 (EGF-like domain-containing protein;Teneurin-1;Tox-GHH domain-containing protein): (RNAi) WBPaper00025239
- ykt-6 (synaptobrevin family protein): (RNAi) WBPaper00034768

Further genes annotated to more specific terms (75):
- aspm-1 (Calponin-homology (CH) domain-containing protein)
- gon-15
- ztf-31 (C2H2-type domain-containing protein)
- eif-2beta (Eukaryotic translation initiation factor 2 subunit 2)
- mrck-1 (Serine/threonine-protein kinase mrck-1;non-specific serine/threonine protein kinase)
- mab-23 (DM domain-containing protein mab-23)
- mxl-2 (Max-like protein homolog 2)
- pop-1 (Protein pop-1)
- ifg-1 (MIF4G domain-containing protein)
- clec-209 (C-type lectin domain-containing protein)
- cye-1 (G1/S-specific cyclin-E)
- mab-5 (Homeobox protein mab-5)
- lin-53 (putative histone-binding protein lin-53)
- rba-1 (putative histone-binding protein rba-1)
- oac-48 (Acyl_transf_3 domain-containing protein)
- zyg-11 (Early embryogenesis protein zyg-11)
- hda-1 (Histone deacetylase 1)
- rho-1 (Ras-like GTP-binding protein rhoA)
- ceh-48 (One cut domain family member)
- sma-9 (Transcription factor sma-9)
- sma-6 (Serine/threonine-protein kinase receptor sma-6)
- C05D2.11 (ncRNA)
- sys-1 (Beta-catenin homolog sys-1)
- mab-17
- sin-3 (Paired amphipathic helix protein sin-3)
- F56A4.2 (C-type lectin domain-containing protein)
- eef-2 (Elongation factor 2)
- mdt-6 (Mediator of RNA polymerase II transcription subunit 6)
- bar-1 (Beta-catenin/armadillo-related protein 1)
- mab-21 (Protein male abnormal 21)
- mab-31 (Male abnormal protein mab-31)
- gos-28 (Golgi SNAP receptor complex member 1)
- sop-3 (Mediator complex subunit 1;Mediator of RNA polymerase II transcription subunit 1.1)
- col-77 (Nematode cuticle collagen N-terminal domain-containing protein)
- hda-10 (Histone deacetylase domain-containing protein)
- tbc-6 (Growth hormone-regulated TBC protein 6)
- qid-6
- pal-1 (Homeobox protein pal-1)
- tbx-2 (T-box protein 2)
- hda-2 (Putative histone deacetylase 2)
- smp-2 (Sema domain-containing protein)
- ptp-3 (Tyrosine-protein phosphatase Lar-like;protein-tyrosine-phosphatase)
- cogc-1 (Conserved oligomeric Golgi complex subunit 1)
- mig-15 (Serine/threonine-protein kinase mig-15)
- F56A11.14 (ncRNA)
- efn-4 (Ephrin-4)
- T23G4.128
- vab-3 (Paired box protein 6 homolog)
- eif-2alpha (Eukaryotic translation initiation factor 2 subunit 1)
- F40G9.23
- daf-4 (Cell surface receptor daf-4;Serine/threonine-protein kinase receptor;receptor protein serine/threonine kinase)
- trd-1 (Tetratricopeptide repeat-containing protein trd-1)
- mab-25
- tlp-1 (Zinc finger protein tlp-1)
- lit-1 (Serine/threonine kinase NLK)
- eftu-2 (Tr-type G domain-containing protein)
- plx-1 (Sema domain-containing protein)
- ifet-1 (Translational repressor ifet-1)
- sma-4 (Dwarfin sma-4;MH2 domain-containing protein)
- F53E2.2 (Actin-depolymerizing factor 1)
- zip-10 (Transcription factor zip-10)
- lin-9 (Protein lin-9)
- unc-62 (Homeobox protein unc-62)
- F43G6.4 (uncharacterized protein)
- let-502 (Rho-associated protein kinase let-502)
- rnt-1 (Runt-related transcription factor rnt-1)
- nob-1 (Homeobox protein nob-1)
- gon-16
- F31F7.9 (ncRNA)
- C04A2.16 (ncRNA)
- egl-20 (Protein Wnt)
- smp-1 (Sema domain-containing protein;Semaphorin-1A)
- nhr-25 (Nuclear hormone receptor family member nhr-25)
- rax-6
- rax-5
